# UDP-N-acetylglucosamine transmembrane transport

Organism: Drosophila melanogaster
Source: Gene Ontology annotations
Aspect: biological process
Evidence codes: IBA biological aspect of ancestor; IDA direct assay; ISS sequence or structural similarity

The process in which UDP-N-acetylglucosamine is transported across a membrane.

Genes annotated directly (3):
- frc (fringe connection): involved in, IDA PMID:11533660; IDA PMID:11533661; IDA PMID:17599910
- CG14511 (uncharacterized protein): involved in, IBA
- Efr (ER GDP-fucose transporter): involved in, IDA PMID:19948734; ISS; IBA

Shown not to apply (1):
- nac (neuronally altered carbohydrate): involved in, IDA PMID:16344471

Identifier: GO:1990569
Parent terms: is a pyrimidine nucleotide-sugar transmembrane transport
